dol-P-Man:GlcN-acyl-PI alpha-1,4-mannosyltransferase activity
Schizosaccharomyces pombe, Gene Ontology annotations

Catalysis of the reaction: a 2-acyl-6-alpha-D-glucosaminyl-1-(1-radyl,2-acyl-sn-glycero-3-phospho)-1D-myo-inositol + a di-trans,poly-cis-dolichyl beta-D-mannosyl phosphate = a 2-acyl-6-(alpha-D-mannosyl-(1->4)-alpha-D-glucosaminyl)-1-(1-radyl,2-acyl-sn-glycero-3-phospho)-1D-myo-inositol + a di-trans,poly-cis-dolichyl phosphate + H+.

Identifier: GO:0180041
Synonyms: glycosylphosphatidylinositol-mannosyltransferase I activity; GPI-MT-I activity
Parent terms: is a GPI mannosyltransferase activity; is a alpha-1,4-mannosyltransferase activity
Aspect: molecular function
Evidence codes: ISO sequence orthology

Genes annotated directly (1):
- gpi14 (pig-M family mannosyltransferase): enables, ISO PMID:15635094
